# nucleoside metabolic process

Organism: Escherichia coli K-12
Source: Gene Ontology annotations
Aspect: biological process
Evidence codes: IEA electronic annotation

The chemical reactions and pathways involving a nucleoside, a nucleobase linked to either beta-D-ribofuranose (a ribonucleoside) or 2-deoxy-beta-D-ribofuranose, (a deoxyribonucleoside), e.g. adenosine, guanosine, inosine, cytidine, uridine and deoxyadenosine, deoxyguanosine, deoxycytidine and thymidine (= deoxythymidine).

Genes annotated directly: involved in, IEA (5):
- amn (AMP nucleosidase)
- deoD (purine nucleoside phosphorylase)
- mtn (5'-methylthioadenosine/S-adenosylhomocysteine nucleosidase)
- udp (uridine phosphorylase)
- xapA (xanthosine phosphorylase)

Further genes annotated to more specific terms (21):
dgt, rihC, deoA, add, gsk, yqfB, ymdB, hpt, xdhC, yhhQ, psuK, pyrE, rihB, cdd, xdhB, yeiI, xdhA, rihA, deoC, metK, purA

Identifier: GO:0009116
Synonyms: nucleoside metabolism
Parent terms: is a nucleobase-containing small molecule metabolic process; is a carbohydrate derivative metabolic process
Child terms with annotated genes: pyrimidine nucleoside metabolic process (11); ribonucleoside metabolic process (18); 2'-deoxyribonucleoside metabolic process (5); nucleoside biosynthetic process (11); nucleoside catabolic process (11); purine nucleoside metabolic process (15)
